Astigmatism
Homo sapiens, Enrichr library PheWeb 2019

Set type: genes mapped to variants associated with a trait
Resource: http://pheweb.sph.umich.edu/

Genes (22):
- AGAP1 (ArfGAP with GTPase domain, ankyrin repeat and PH domain 1)
- MGLL (monoglyceride lipase)
- PCDH15 (protocadherin related 15)
- TAB2 (TGF-beta activated kinase 1 (MAP3K7) binding protein 2)
- DTNBP1 (dystrobrevin binding protein 1)
- CPOX (coproporphyrinogen oxidase)
- HDAC4 (histone deacetylase 4)
- CELF2 (CUGBP Elav-like family member 2)
- ST8SIA6 (ST8 alpha-N-acetyl-neuraminide alpha-2,8-sialyltransferase 6)
- ADAMTS12 (ADAM metallopeptidase with thrombospondin type 1 motif 12)
- GDF6 (growth differentiation factor 6)
- PLCG2 (phospholipase C gamma 2)
- AUH (AU RNA binding methylglutaconyl-CoA hydratase)
- TPO (thyroid peroxidase)
- SCOC (short coiled-coil protein)
- HS3ST1 (heparan sulfate-glucosamine 3-sulfotransferase 1)
- EDEM1 (ER degradation enhancing alpha-mannosidase like protein 1)
- TSPAN11 (tetraspanin 11)
- TM2D1 (TM2 domain containing 1)
- KCNN2 (potassium calcium-activated channel subfamily N member 2)
- SUCLG1 (succinate-CoA ligase GDP/ADP-forming subunit alpha)
- DCC (DCC netrin 1 receptor)
